Organism: Rattus norvegicus
Source: Gene Ontology annotations
Aspect: biological process
Evidence codes: IEP expression pattern

Genes annotated directly (1):
- Cyp2b2 (cytochrome P450, family 2, subfamily b, polypeptide 2): involved in, IEP PMID:11996101

GO term: nicotine metabolic process
The chemical reactions and pathways involving nicotine, (S)(-)-3-(1-methyl-2-pyrrolidinyl)pyridine.
Identifier: GO:0018933
Synonyms: nicotine metabolism
Parent terms: is a metabolic process
